Organism: Homo sapiens
Source: DisGeNET, all sources
Class: Finding

Score 0.1 to 0.3 (6):
AEBP1, INPPL1, PTH1R, LONP1, PAM16, CEP120

Disease: Squared iliac bones
UMLS: C1838186
